Organism: Mus musculus
Source: miEAA, GO Annotations indirect mature

microRNAs (3):
mmu-miR-425-5p, mmu-miR-181a-5p, mmu-miR-1264-3p

microRNA set: diphosphoinositol-pentakisphosphate kinase activity (GO:0033857)
